GO term: peptidase activity
Species: Candida parapsilosis CDC317
Database: Gene Ontology annotations
Description: Catalysis of the hydrolysis of a peptide bond. A peptide bond is a covalent bond formed when the carbon atom from the carboxyl group of one amino acid shares electrons with the nitrogen atom from the amino group of a second amino acid.
Identifier: GO:0008233
Synonyms: hydrolase, acting on peptide bonds; peptide hydrolase activity; protease activity
Parent terms: is a hydrolase activity; is a catalytic activity, acting on a protein
Child terms with annotated genes: endopeptidase activity (45); ATP-dependent peptidase activity (3); cysteine-type peptidase activity (7); serine-type peptidase activity (21); metallopeptidase activity (30); exopeptidase activity (21); ubiquitin-like protein peptidase activity (8); aspartic-type peptidase activity (20); threonine-type peptidase activity (3)
Aspect: molecular function
Evidence codes: IEA electronic annotation

Genes annotated directly: enables, IEA (7):
CPAR2_100070, CPAR2_102400, CPAR2_406230, CPAR2_703940, GPI8, KEX2, STE24

Further genes annotated to more specific terms (82):
- CPAR2_700170 (proteasome regulatory particle lid subunit)
- CPAR2_302640 (pepsin-like aspartic protease)
- CPAR2_600960 (uncharacterized protein)
- CPAR2_407990 (uncharacterized protein)
- CPAR2_406720 (putative metalloprotease)
- CPAR2_407980 (uncharacterized protein)
- CPAR2_807800 (uncharacterized protein)
- CPAR2_602440 (uncharacterized protein)
- CPAR2_407450 (ubiquitin-specific protease)
- STE13 (Ste13p)
- CPAR2_102590 (pepsin-like aspartic protease)
- CPAR2_701890 (pepsin-like aspartic protease)
- LAP3 (bleomycin hydrolase)
- AFG3 (AAA family ATPase)
- SAPP3
- RBD1 (Rbd1p)
- LKH1 (bifunctional aminopeptidase/epoxide hydrolase)
- CPAR2_804050 (S8 family peptidase)
- PIM1 (ATP-dependent Lon protease)
- CPAR2_102250 (uncharacterized protein)
- PRE2 (proteasome core particle subunit beta 5)
- APR1 (proteinase A)
- CPAR2_404380 (aminopeptidase)
- CPAR2_805870 (M1 family metallopeptidase)
- SAP91
- PRB1 (Prb1p)
- PRP8 (U4/U6-U5 snRNP complex subunit)
- UBP13 (ubiquitin-specific protease)
- ECM14 (putative metallocarboxypeptidase)
- CPAR2_602730 (pepsin-like aspartic protease)
- CPAR2_804040 (S8 family peptidase)
- CPAR2_702040 (uncharacterized protein)
- JAB1 (COP9 signalosome catalytic subunit)
- CPAR2_400640 (uncharacterized protein)
- CPAR2_102430 (pepsin-like aspartic protease)
- MCA1 (Ca(2+)-dependent cysteine protease)
- CPAR2_401550 (M20 family metallopeptidase)
- CPAR2_404050 (uncharacterized protein)
- SAP10 (aspartyl protease SAP10)
- CPAR2_700180 (putative Xaa-Pro dipeptidase)
- CPAR2_406840 (S8 family peptidase)
- CPAR2_107430 (putative aminopeptidase)
- IMP2 (endopeptidase catalytic subunit)
- CPAR2_701590 (uncharacterized protein)
- CPAR2_703000 (putative rhomboid protease)
- YME1 (i-AAA protease)
- RIM13 (Rim13p)
- CPAR2_210590 (aspartyl aminopeptidase)
- IMP1 (endopeptidase catalytic subunit)
- LAP41 (metalloaminopeptidase)
- APE2 (metallo-aminopeptidase)
- PUP1 (proteasome core particle subunit beta 2)
- SAPP1
- PRE3 (proteasome core particle subunit beta 1)
- CPAR2_403420 (S10 family peptidase)
- CPAR2_205130 (ubiquitin-specific protease)
- CPAR2_406770 (uncharacterized protein)
- CPAR2_800740 (signal peptidase complex catalytic subunit)
- CPAR2_701870 (uncharacterized protein)
- CPAR2_102600 (pepsin-like aspartic protease)
- SAP92
- CPAR2_108180 (putative ubiquitin-specific protease)
- CPAR2_206310 (ubiquitin-specific protease)
- ULP1 (Ulp1p)
- CPAR2_805340 (uncharacterized protein)
- CPAR2_213430 (aminopeptidase P)
- SAPP2
- YUH2 (Yuh2p)
- CPAR2_600190 (dipeptidyl-peptidase III)
- CPAR2_401540 (Gly-Xaa carboxypeptidase)
- DAP2 (Dap2p)
- CPAR2_701880 (uncharacterized protein)
- SAP7 (Sap7p)
- PRD1 (metalloendopeptidase)
- CPAR2_603520 (metalloendopeptidase)
- CPAR2_403410 (S10 family peptidase)
- CPAR2_100750 (uncharacterized protein)
- LAP4 (Lap4p)
- CPAR2_213130 (m-AAA protease subunit)
- RPN8 (proteasome regulatory particle lid subunit)
- CPAR2_101280 (uncharacterized protein)
- APE3 (Ape3p)
